ribonuclease MRP complex
Arabidopsis thaliana, Gene Ontology annotations

A ribonucleoprotein complex that contains an RNA molecule of the snoRNA family, and cleaves the rRNA precursor as part of rRNA transcript processing. It also has other roles: In S. cerevisiae it is involved in cell cycle-regulated degradation of daughter cell-specific mRNAs, while in mammalian cells it also enters the mitochondria and processes RNAs to create RNA primers for DNA replication.

Identifier: GO:0000172
Synonyms: ribonuclease mitochondrial RNA processing complex; RNase MRP complex
Parent terms: is a sno(s)RNA-containing ribonucleoprotein complex; is a endoribonuclease complex
Aspect: cellular component
Evidence codes: IBA biological aspect of ancestor; IEA electronic annotation

Genes annotated directly (3):
- EMB1687 (ribonuclease P family protein / Rpp14 family protein): part of, IBA
- POP1 (ribonuclease Ps): part of, IEA; IBA
- POP4 (ribonuclease P family protein): part of, IEA; IBA
